Organism: Canis lupus familiaris
Source: Gene Ontology annotations
Aspect: molecular function
Evidence codes: IEA electronic annotation

Genes annotated directly (1):
- NCEH1 (neutral cholesterol ester hydrolase 1): enables, IEA

GO term: acetylalkylglycerol acetylhydrolase activity
Catalysis of the reaction: 2-acetyl-1-alkyl-sn-glycerol + H2O = 1-alkyl-sn-glycerol + acetate + H+.
Identifier: GO:0047378
Parent terms: is a carboxylic ester hydrolase activity
